Gene set: pcbp3
Organism: Homo sapiens
Source: Harmonizome dataset GeneRIF Biological Term Annotations
Set type: biological term
Association: gene-biological term associations from literature-supported statements describing functions of genes
Measurement: association by literature curation
poly(rC) binding protein 3. This gene encodes a member of the KH-domain protein subfamily. Proteins of this subfamily, also referred to as alpha-CPs, bind to RNA with a specificity for C-rich pyrimidine regions. Alpha-CPs play important roles in post-transcriptional activities and have different cellular distributions. This gene's protein is found in the cytoplasm, yet it lacks the nuclear localization signals found in other subfamily members. Alternative splicing results in multiple transcript variants encoding distinct isoforms. [provided by RefSeq, Jul 2008] (NCBI Entrez Gene Database, 54039)

Genes (2):
MAPT, PCBP3
